GOBP_LOCOMOTION_INVOLVED_IN_LOCOMOTORY_BEHAVIOR
Homo sapiens, MSigDB 2026.2.Hs, GO biological process

locomotion involved in locomotory behavior

Exact source: GO:0031987

Members (6):
- CARTPT (CART prepropeptide)
- DRD2 (dopamine receptor D2)
- GHSR (growth hormone secretagogue receptor)
- GRIA1 (glutamate ionotropic receptor AMPA type subunit 1)
- PNOC (prepronociceptin)
- VPS35 (VPS35 retromer complex component)
